Gene set: Pollen wall
Species: Homo sapiens
Database: Enrichr library Jensen COMPARTMENTS
Set type: proteins located in a subcellular compartment
Resource: http://compartments.jensenlab.org/

Genes (100):
A1BG ABCA4 ABCB9 ADAM8 ADGRV1 AGPS AMD1 ARAF ARL2 AXIN2 AZIN2 CA8 CD82 CDH23 CDIPT CEACAM16 CEMIP CEP63 CHIT1 CHST14 CNTN2 COCH COL11A2 COL9A3 CRYM
DDX3X DENND2B DIAPH1 DNAAF10 DSPP FA2H FBL GJB2 GJB3 GJB6 GPSM2 GSTA2 GUSB ITSN2 KCNQ4 KIF5B KNL1 LAMTOR5 LBX1 LHFPL5 LSM4 MATK MCPH1 MMP11 MT-RNR1
MT-TF MT-TS1 MYO15A MYO6 MYO7A NCBP1 NFASC NLN NTF3 OTOA OTOF OTOG PAX3 PCDH15 PDC PDCL PEG10 PJVK POU3F4 POU4F3 PRND PTPRQ RANBP9 RMND5A RSPH6A
SEC31B SERINC3 SFR1 SLC20A1 SLC26A4 SLC32A1 SPEG SRM STRC TCF20 TECTA TECTB THOC6 TMC1 TMEM54 TMPRSS3 TMPRSS4 TNFRSF10B TPH1 TUBD1 USH1C USH2A USP1 USP2 WFS1
